alpha-L-arabinofuranosidase activity
Arabidopsis thaliana, Gene Ontology annotations

Catalysis of the hydrolysis of terminal non-reducing alpha-L-arabinofuranoside residues in alpha-L-arabinosides.

Identifier: GO:0046556
Synonyms: polysaccharide alpha-L-arabinofuranosidase activity
Parent terms: is a hydrolase activity, hydrolyzing O-glycosyl compounds
Aspect: molecular function
Evidence codes: IBA biological aspect of ancestor; IDA direct assay; IEA electronic annotation; IGI genetic interaction

Genes annotated directly (7):
- ASD1 (alpha-L-arabinofuranosidase 1): enables, IDA PMID:15181203; IEA; IBA
- ASD2 (alpha-L-arabinofuranosidase 2): enables, IEA; IBA
- AT5G12960 (proline-tRNA ligase (DUF1680)): enables, IEA
- BXL1 (beta-xylosidase 1): enables, IDA PMID:19458117; IEA; IBA
- BXL3 (beta-xylosidase 3): enables, IDA PMID:16798843; IEA; IBA
- XYL1 (alpha-xylosidase 1): enables, IDA PMID:15181203
- XYL4 (beta-D-xylosidase 4): enables, IGI with BXL1 PMID:35485198; IBA; IEA

Genes annotated directly: enables, IBA (5):
AT3G19620 AT1G78060 BXL2 AT5G09700 AT5G10560
